Organism: Rattus norvegicus
Source: Gene Ontology annotations
Aspect: biological process
Evidence codes: IBA biological aspect of ancestor; IDA direct assay; IEA electronic annotation; ISO sequence orthology

Genes annotated directly (3):
- Ctps1 (CTP synthase 1): involved in, IEA; IBA; ISO
- Ctps2 (CTP synthase 2): involved in, IEA; IBA; ISO
- Nme2 (NME/NM23 nucleoside diphosphate kinase 2): involved in, IDA PMID:1316151; IEA

Genes annotated directly: involved in, IEA (7):
- Nme3 (NME/NM23 nucleoside diphosphate kinase 3)
- ENSRNOG00000062879
- Nme1 (NME/NM23 nucleoside diphosphate kinase 1)
- Nme4 (NME/NM23 nucleoside diphosphate kinase 4)
- Nme6 (NME/NM23 nucleoside diphosphate kinase 6)
- Nme5 (NME/NM23 family member 5)
- Nme7 (NME/NM23 family member 7)

Further genes annotated to more specific terms (6):
Cad, Dhodh, Uck1, Uck2, Uckl1, Umps

GO term: CTP biosynthetic process
The chemical reactions and pathways resulting in the formation of CTP, cytidine 5'-triphosphate.
Identifier: GO:0006241
Synonyms: CTP anabolism; CTP biosynthesis; CTP formation; CTP synthesis
Parent terms: is a nucleoside triphosphate biosynthetic process; is a pyrimidine ribonucleoside triphosphate biosynthetic process; is a pyrimidine ribonucleotide biosynthetic process; is a CTP metabolic process
Child terms with annotated genes: 'de novo' CTP biosynthetic process (5); CTP salvage (3)
